GO term: succinate-CoA ligase (GDP-forming) activity
Species: Mus musculus
Database: Gene Ontology annotations
Description: Catalysis of the reaction: GTP + succinate + CoA = GDP + succinyl-CoA + phosphate.
Identifier: GO:0004776
Parent terms: is a succinate-CoA ligase activity
Aspect: molecular function
Evidence codes: IBA biological aspect of ancestor; IEA electronic annotation; ISO sequence orthology

Genes annotated directly (2):
- Suclg1 (succinate-CoA ligase, GDP-forming, alpha subunit): contributes to, ISO (part of tricarboxylic acid cycle) PMID:27484306 | enables, IEA; IBA; ISO
- Suclg2 (succinate-Coenzyme A ligase, GDP-forming, beta subunit): contributes to, ISO (part of tricarboxylic acid cycle) PMID:27484306 | enables, IEA; IBA; ISO
